mitotic cytokinesis
Drosophila melanogaster, Gene Ontology annotations

A cell cycle process that results in the division of the cytoplasm of a cell after mitosis, resulting in the separation of the original cell into two daughter cells.

Identifier: GO:0000281
Synonyms: cytokinesis after mitosis
Parent terms: is a cytoskeleton-dependent cytokinesis; is a mitotic cell cycle process
Child terms with annotated genes: mitotic cytokinetic process (14)
Aspect: biological process
Evidence codes: IBA biological aspect of ancestor; IDA direct assay; IEA electronic annotation; IGI genetic interaction; IMP mutant phenotype; ISS sequence or structural similarity; NAS non-traceable author statement

Genes annotated directly (50):
- Act5C (Actin 5C): involved in, IMP PMID:16174742; IBA
- ALiX (ALG-2 interacting protein X): involved in, IMP PMID:25635693; IBA
- alphaSnap (alpha Soluble NSF attachment protein): involved in, IMP PMID:15380073
- Apc2 (Adenomatous polyposis coli 2): involved in, IMP PMID:11206549
- aurB (aurora B): involved in, IMP PMID:11266459; IGI with shrb PMID:25647097; NAS PMID:25798441
- borr (borealin-related): involved in, NAS PMID:25798441
- CG30183 (uncharacterized protein): involved in, ISS; IBA
- CG32069 (uncharacterized protein): involved in, IMP PMID:40991444
- CG44085 (uncharacterized protein): involved in, IEA
- chic (chickadee): involved in, IMP PMID:16174742
- CycB (Cyclin B): involved in, IMP PMID:12620185
- CycB3 (Cyclin B3): involved in, IDA PMID:11369230; IDA PMID:12620185; IMP PMID:12620185
- Det (Deterin): involved in, IMP PMID:21865602; NAS PMID:25798441; IBA
- dia (diaphanous): involved in, IMP PMID:12975351; IMP PMID:16174742
- Exo70 (Exocyst 70): involved in, NAS PMID:25453831
- Exo84 (Exocyst 84): involved in, NAS PMID:25453831
- Incenp (Inner centromere protein): involved in, IMP PMID:16507586; NAS PMID:25798441; IBA
- KrT95D (Krueppel target at 95D): involved in, IMP PMID:39999877
- l(2)gd1 (lethal (2) giant discs 1): involved in, IMP PMID:25647097
- Mink (Mitotic spindle and nuclear protein): involved in, IEA; IBA
- Myb (Myb oncogene-like): involved in, IMP PMID:12032301
- pav (pavarotti): involved in, IMP PMID:12134082; IMP PMID:16174742
- pbl (pebble): involved in, IMP PMID:12134082; IMP PMID:16174742; IBA
- pnut (peanut): involved in, IMP PMID:26853367; IMP PMID:29719260; IDA PMID:40171709; IMP PMID:8181057
- Rab1 (Rab1): involved in, IMP PMID:28100664
- Rab11 (Rab11): involved in, IMP PMID:40991444
- Rab35 (Rab35): involved in, IMP PMID:16950109
- rho (rhomboid): involved in, IMP PMID:12975351
- Rho1 (Rho1): involved in, IMP PMID:12134082; IMP PMID:16174742
- Rok (Rho kinase): involved in, IMP PMID:16174742; IMP PMID:16488869; IDA PMID:17205135; IBA
- sau (sauron): involved in, IMP PMID:24786584
- scra (scraps): involved in, IMP PMID:12134082; IMP PMID:12975351; IMP PMID:15380073; IMP PMID:15930114; 1 more
- Sec10 (Secretory 10): involved in, NAS PMID:25453831
- Sec15 (Secretory 15): involved in, NAS PMID:25453831; IMP PMID:40991444
- Sec3 (Secretory 3): involved in, NAS PMID:25453831
- Sec5 (Secretory 5): involved in, NAS PMID:25453831
- Sec6 (Secretory 6): involved in, NAS PMID:25453831
- Sec8 (Secretory 8): involved in, NAS PMID:25453831
- Septin1 (Septin 1): involved in, IDA PMID:40171709
- Septin2 (Septin 2): involved in, IDA PMID:40171709
- shrb (shrub): involved in, IMP PMID:25635693; IMP PMID:25647097
- sip2 (septin interacting protein 2): involved in, IMP PMID:30726162
- Sptz (Spastizin): involved in, IEA
- sqh (spaghetti squash): involved in, IMP PMID:12134082; IMP PMID:14657248; IDA PMID:17205135
- sti (sticky): involved in, IMP PMID:12975351; IMP PMID:15371536; IMP PMID:15380073; IMP PMID:15459099; 2 more
- Synd (Syndapin): involved in, IMP PMID:23926047
- Syx1A (Syntaxin 1A): involved in, IMP PMID:12134082
- tsr (twinstar): involved in, IMP PMID:12134082; IMP PMID:8522587
- tum (tumbleweed): involved in, IMP PMID:12134082; IMP PMID:16174742; IBA
- zip (zipper): involved in, IMP PMID:12975351; IMP PMID:16174742

Genes annotated directly: involved in, IBA (8):
- Act87E (Actin 87E)
- Act42A (Actin 42A)
- JTBR (JTBR)
- RacGAP84C (Rac GTPase activating protein at 84C)
- Prm (Paramyosin)
- Act79B (Actin 79B)
- Act88F (Actin 88F)
- Act57B (Actin 57B)

Complexes and other annotated entities (3):
- Chromosomal passenger complex, mitotic variant: involved in, NAS PMID:25798441
- Exocyst: involved in, NAS PMID:25453831
- Septin1-Septin2-pnut complex: involved in, IDA PMID:40171709

Further genes annotated to more specific terms (9):
- AP-2alpha (Adaptor Protein complex 2, alpha subunit)
- Arf1 (ADP ribosylation factor 1)
- Asap (ArfGAP with SH3 domain, ankyrin repeat and PH domain)
- CG3632 (uncharacterized protein)
- CG6051 (uncharacterized protein)
- Cnb (Centrobin)
- cyst (cysts)
- Pkn (Protein kinase N)
- shi (shibire)
